Relations of Homo sapiens ATP1B4 in MSigDB transcription factor motif sets, through Pathway Commons

ATP1B4 has its expression controlled by E2F1; ESR1; FOXA1; FOXA2; FOXF2; FOXI1; FOXJ1; FOXJ2; FOXL1; FOXQ1; HNF4A; IRF1; MEIS1; PAX8; REPIN1; RORA; SREBF1; TFAP4; VDR; ZEB1.